# 8505C

Organism: Homo sapiens
Source: Enrichr library DepMap CRISPR GeneDependency CellLines 2023
Set type: genes whose CRISPR knockout reduces the fitness of a cancer cell line
Resource: https://depmap.org/

Genes (235):
USE1, CDK6, DUSP4, PRKACG, PRCC, HSP90AA1, RCOR2, PKN2, SAP130, RFC1, KRTAP5-1, PAK4, TACC3, OTUD5, OR7G1, MRPS28, RHOA, GPATCH1, KRABD5, SEPHS2, NSMCE2, NACA2, PIAS1, BMF, BIRC2,
TRAF2, CA5A, COX6B1, CEBPG, MRPL50, RSU1, NUTM2A, IGLON5, TLN1, PNRC2, UBE2H, WAC, KDM8, VCL, ATG9A, ASH2L, TMEM127, GJA1, PRORP, TAF13, MRPS9, CNN2, CNOT2, PRRC2A, INTS15,
ASIC1, PPP6C, RNF212B, PDCL3, PGPEP1, CCNB1IP1, GOLGA6L6, NAA35, SLC31A1, TMEM174, FOXO3B, TIAL1, MED7, OR4C46, UFM1, UBA6, CWF19L1, RND1, FBLIM1, SAMD4B, MAFF, CPAMD8, TEAD1, OR7G3, OR5K3,
RB1CC1, ARPC2, PSENEN, TWNK, LARP4, GZMH, DROSHA, MZT2A, RMND5A, MRPS27, PTPN1, PRDM10, NUP35, BRAT1, GJA3, GCN1, NUP58, PSME1, PEA15, NCKAP1, ZFX, PNISR, MRPL9, FKBP1A, RHOC,
WDR73, CD2BP2, DHX30, DDN, UFC1, UBE2V1, LCE1B, GPI, SAMD4A, EIF2AK4, FERMT2, FSCN1, TRIO, PPME1, PXN, NARS2, BRPF1, OR1E2, ELAVL1, STXBP3, ODR4, SHLD2, FRG2C, SFTA2, CYB5R4,
TRMT10C, SMS, EIF5AL1, C1QBP, OR6C6, KMT2A, MRPL24, WDR26, TBC1D10C, HNRNPA1L2, BRCA2, VEZT, DPY19L2, BMPR1A, GOLGA8N, DDA1, C1QTNF4, SOCS5, PSME2, TPM4, FIBP, DCTN1, DNAJC19, H2AC7, UBE4B,
CHTF8, EEFSEC, ATXN10, MRPL58, GGNBP2, SETDB1, YJEFN3, RANBP1, MAPRE1, PIK3R4, ITGAV, FOLH1, COXFA4, DSTN, LLPH, WWTR1, SPATA31A7, PYM1, ENO1, ZNF91, MAP1LC3B, UBB, C9orf78, PSTK, ASNS,
ILK, ATP13A1, OR4D9, DICER1, CSDE1, TRIP13, OLFML3, SLX9, SMIM3, BRD7, INTS13, LPAR1, HMGN1, TIPRL, RIPK3, OR10A4, AMY2A, SPTSSA, PPP6R3, MRPS35, STARD7, SEPSECS, SINHCAF, ZNF98, AQP7,
ADH5, INTS14, FZR1, CTDNEP1, INTS10, ITGB5, BRK1, ZNF285, ZFAND5, KCNA10, RAB7A, SOCS3, CWC25, WDR86, MT2A, SDHAF2, SEPTIN9, SLC22A17, SEC62, ZNF730, C1orf162, TMSB10, ELMO2, C3orf38, SLC2A1,
TSC2, BET1, HECTD1, UBIAD1, FOXM1, GOLGA6D, MT1G, KIFBP, UBR5, HAPLN2
